Kinase: TNK1 (tyrosine kinase non receptor 1)
Species: Homo sapiens
Database: KEA3, ARCHS4.coexp library
Content: genes co-expressed with the kinase across public RNA-seq samples

Co-expressed genes (300):
ACAD9, ACADVL, ACTN4, ACTR3BP3, ADAM15, AKR1B10P1, AKT1, ALG1L10P, ALS2CL, ANAPC2, ANO9, ANXA11, ANXA8, ANXA8L1, AP1M2, APH1A, AQP3, ARHGEF16, ARHGEF18, ARHGEF34P, ARHGEF5, ARRDC1, ARTN, ASB9P1, ASPG,
ASS1P4, ATG14, ATP1A1, ATP2C2, AXIN1, B3GNT3, BAIAP2L1, BCAM, BCL9L, BICDL2, C1QBPP1, CAMSAP3, CANT1, CAPN1, CAPN15, CBLC, CBX8, CCT8L2, CDC42BPG, CDC50B, CDH1, CDH3, CELSR1, CEP170B, CERS2,
CES3, CGN, CICP26, CICP5, CKMT1A, CLDN3, CLDN7, CLTB, CLUH, CNKSR1, CNOT12, COASY, COL17A1, COPS5P1, CORO1B, CPT1A, CPTP, CRACR2B, CRYBG2, CSNK1D, CYB561, DAB2IP, DDR1, DGCR2, DLGAP3,
DNM2, DSG2, DSP, DUS1L, DUX4L17, DUX4L26, DUX4L37, DUX4L46, EEIG1, EHF, ELF3, ELMO3, ELOA3BP, ENPP7P9, ENTPD2, ENTPD8, EPCAM, EPHA2, EPHB4, EPN3, EPS8L1, EPS8L2, ERBB3, ESRP1, ESRP2,
ESRRA, EVPL, EXOSC4, F11R, F2RL1, FAM187B2P, FGFBP1, FGFR3P1, FKBP4, FLII, FLNB, FOXA1, FUT3, FXYD3, GALNT3, GAS2L1, GIPC1, GJB3, GJB5, GMDS, GNA11, GNB2, GPR87, GRHL2, GTF2H4,
HAS3, HDAC10, HID1, HLA-DQB3, HMGA1P7, HR, HSPB1, IGHV3-50, IGHVII-30-1, IGHVIII-38-1, IGKV3OR2-5, INF2, INO80E, INTS1, IRF6, ITGB4, ITPR3, JAG2, JUP, KLF5, KRT17, KRT18, KRT18P43, KRT18P44, KRT18P8,
KRT19, KRT5, KRT7, KRT8, KRT80, KRT8P27, LAMA5, LAMB3, LGALS3BP, LGALS4, LLGL2, LRP5, LRSAM1, LSR, LYPLA1P2, MAF1, MAL2, MALL, MAP7, MAPKAPK2, MARK2, MGAT4B, MINK1, MISP, MOGS,
MROH1, MRPS33P4, MST1R, MUC1, MYH14, MYO1C, MYO1D, MYO5B, NACC1, NANOGP7, NECTIN1, NHERF1, NHERF4, NHSL3, OGDH, OR10AH1P, OR10V2P, OR13C5, OR2AI1P, OR2Y1, OR4C3, OR51F1, OR51H1, OR51H2P, OR6C4,
OR6C70, OR6K6, PCDH1, PCNX3, PERP, PHF2P2, PHKG1P4, PIEZO1, PKP3, PLCB3, PLCD3, PLEKHG5, PLXNB2, POM121L2, PPL, PPP1R13L, PPP1R16A, PPP1R26, PROM2, PRR15, PRR15L, PRSS46P, PRSS8, PTGES2, PTPA,
PTPRF, RAB1B, RAB25, RABL6, RAPGEFL1, RARG, RARRES2P9, RASSF7, RBBP8NL, RHOD, RHOV, RHPN1, RIPK4, RNPEP, RPL8, RPS12P15, RPS6KA4, RTKN, S100A16, SACK1E, SACK1H, SCNN1A, SCRIB, SDCBP2, SEC16A,
SEMA3F, SEMA4B, SERINC2, SERPINB5, SETP1, SFN, SH3GLB2, SLC25A10, SLC27A4, SLC2A4RG, SLC37A1, SLC44A4, SLC9A1, SMARCD2, SOWAHB, SPDEF, SPINT1, SPINT2, SREBF1, SSH3, ST14, ST6GALNAC6, STARD10, STK25P1, SYNGR2,
TINAGL1, TJP3, TMC4, TMEM184A, TMEM54, TMTC2, TNFRSF21, TNS4, TP53I3, TPRN, TRAF4, TRAF7, TRIM29, TRMT61A, TSPAN15, TTLL12, UNC93B8, UPF1, USP9YP15, VWA1, WWC1, ZBTB42, ZBTB7B, ZFTRAF1, ZNF513
